cfa-miR-148a
Canis lupus familiaris, miRDB v6.0

Method: targets predicted by MirTarget, scored from 50 to 100; a score above 80 is most likely real

Predicted targets, score 80 to 90 (82):
- ACVR1 (activin A receptor type 1)
- AKAP12 (A-kinase anchoring protein 12)
- ARF4 (ADP ribosylation factor 4)
- ARFIP1 (ADP ribosylation factor interacting protein 1)
- ARHGEF12 (Rho guanine nucleotide exchange factor 12)
- ARPP19 (cAMP regulated phosphoprotein 19)
- ARRDC3 (arrestin domain containing 3)
- ATP7A (ATPase copper transporting alpha)
- B4GALT6 (beta-1,4-galactosyltransferase 6)
- BMP2K (BMP2 inducible kinase)
- BTAF1 (B-TFIID TATA-box binding protein associated factor 1)
- C32H4orf17 (chromosome 32 C4orf17 homolog)
- CA12 (carbonic anhydrase 12)
- CABP7 (calcium binding protein 7)
- CCDC6 (coiled-coil domain containing 6)
- CCNF (cyclin F)
- CHUK (component of inhibitor of nuclear factor kappa B kinase complex)
- DIPK2A (divergent protein kinase domain 2A)
- DMXL1 (Dmx like 1)
- DOCK6 (dedicator of cytokinesis 6)
- EPHA6 (EPH receptor A6)
- ESR1 (estrogen receptor 1)
- ESRRG (estrogen related receptor gamma)
- EYA3 (EYA transcriptional coactivator and phosphatase 3)
- FBXL19 (F-box and leucine rich repeat protein 19)
- FMR1 (Fragile X messenger ribonucleoprotein 1)
- GAPVD1 (GTPase activating protein and VPS9 domains 1)
- GNB5 (G protein subunit beta 5)
- GPKOW (G-patch domain and KOW motifs)
- GPM6A (glycoprotein M6A)
- GRID2 (glutamate ionotropic receptor delta type subunit 2)
- HACD3 (3-hydroxyacyl-CoA dehydratase 3)
- HBS1L (HBS1 like translational GTPase)
- HIVEP1 (HIVEP zinc finger 1)
- IL6ST (interleukin 6 cytokine family signal transducer)
- ING2 (inhibitor of growth family member 2)
- ITGA5 (integrin subunit alpha 5)
- ITSN2 (intersectin 2)
- KIAA1217 (KIAA1217)
- KIF14 (kinesin family member 14)
- LOC611908 (phosphorylated adapter RNA export protein-like)
- LRRC18 (leucine rich repeat containing 18)
- LRRC41 (leucine rich repeat containing 41)
- LYSMD2 (LysM domain containing 2)
- LZIC (leucine zipper and CTNNBIP1 domain containing)
- MAFG (MAF bZIP transcription factor G)
- MAP3K4 (mitogen-activated protein kinase kinase kinase 4)
- MMD (monocyte to macrophage differentiation associated)
- MRPS10 (mitochondrial ribosomal protein S10)
- NIPA2 (NIPA magnesium transporter 2)
- NOL4 (nucleolar protein 4)
- NOVA1 (NOVA alternative splicing regulator 1)
- NPTX1 (neuronal pentraxin 1)
- NRARP (NOTCH regulated ankyrin repeat protein)
- NRP1 (neuropilin 1)
- OTUD4 (OTU deubiquitinase 4)
- PDK4 (pyruvate dehydrogenase kinase 4)
- PPP1R10 (protein phosphatase 1 regulatory subunit 10)
- PRKAA2 (protein kinase AMP-activated catalytic subunit alpha 2)
- RASSF8 (Ras association domain family member 8)
- RMND5A (required for meiotic nuclear division 5 homolog A)
- RNF38 (ring finger protein 38)
- ROBO1 (roundabout guidance receptor 1)
- RUBCN (rubicon autophagy regulator)
- SAMTOR (S-adenosylmethionine sensor upstream of mTORC1)
- SIK1 (salt inducible kinase 1)
- SLC2A1 (solute carrier family 2 member 1)
- SNAP91 (synaptosome associated protein 91)
- SNX27 (sorting nexin 27)
- STARD13 (StAR related lipid transfer domain containing 13)
- SYNJ1 (synaptojanin 1)
- TENT2 (terminal nucleotidyltransferase 2)
- TIMM10B (translocase of inner mitochondrial membrane 10B)
- TNRC6C (trinucleotide repeat containing adaptor 6C)
- TRIB3 (tribbles pseudokinase 3)
- UBE2D3 (ubiquitin conjugating enzyme E2 D3)
- UBE2K (ubiquitin conjugating enzyme E2 K)
- USP33 (ubiquitin specific peptidase 33)
- USP48 (ubiquitin specific peptidase 48)
- VCF1 (VCP nuclear cofactor family member 1)
- XPO4 (exportin 4)
- YWHAB (tyrosine 3-monooxygenase/tryptophan 5-monooxygenase activation protein beta)

Predicted targets, score 90 to 100 (48):
- ABCB7 (ATP binding cassette subfamily B member 7)
- ADGRB3 (adhesion G protein-coupled receptor B3)
- AKAP1 (A-kinase anchoring protein 1)
- ANKS1B (ankyrin repeat and sterile alpha motif domain containing 1B)
- ARL6IP1 (ARL6 interacting reticulophagy regulator 1)
- ATP11A (ATPase phospholipid transporting 11A)
- BICC1 (BicC family RNA binding protein 1)
- BTBD3 (BTB domain containing 3)
- C1GALT1 (core 1 synthase, glycoprotein-N-acetylgalactosamine 3-beta-galactosyltransferase 1)
- CBLB (Cbl proto-oncogene B)
- CDC14A (cell division cycle 14A)
- CDS1 (CDP-diacylglycerol synthase 1)
- CYB5R4 (cytochrome b5 reductase 4)
- DENND4C (DENN domain containing 4C)
- DNMT1 (DNA methyltransferase 1)
- ERBB3 (erb-b2 receptor tyrosine kinase 3)
- ERRFI1 (ERBB receptor feedback inhibitor 1)
- FXR1 (FMR1 autosomal homolog 1)
- GPATCH8 (G-patch domain containing 8)
- GTF2H1 (general transcription factor IIH subunit 1)
- HOMER1 (homer scaffold protein 1)
- INO80 (INO80 complex ATPase subunit)
- KIAA0232 (KIAA0232)
- LMTK2 (lemur tyrosine kinase 2)
- MACIR (macrophage immunometabolism regulator)
- MAOA (monoamine oxidase A)
- NCOA1 (nuclear receptor coactivator 1)
- NPEPL1 (aminopeptidase like 1)
- NUP107 (nucleoporin 107)
- OBI1 (ORC ubiquitin ligase 1)
- OSBPL11 (oxysterol binding protein like 11)
- PHF3 (PHD finger protein 3)
- PLAA (phospholipase A2 activating protein)
- PPP6R1 (protein phosphatase 6 regulatory subunit 1)
- RAB34 (RAB34, member RAS oncogene family)
- RALBP1 (ralA binding protein 1)
- S1PR1 (sphingosine-1-phosphate receptor 1)
- SGCB (sarcoglycan beta)
- STAM (signal transducing adaptor molecule)
- SZRD1 (SUZ RNA binding domain containing 1)
- TBCK (TBC1 domain containing kinase)
- TBL1XR1 (TBL1X/Y related 1)
- TMEM9B (TMEM9 domain family member B)
- UHMK1 (U2AF homology motif kinase 1)
- WNT1 (Wnt family member 1)
- ZDHHC7 (zinc finger DHHC-type palmitoyltransferase 7)
- ZFP90 (ZFP90 zinc finger protein)
- ZFYVE26 (zinc finger FYVE-type containing 26)

Transcript models since retired from RefSeq, score 80 or more (253):
XM_846266, XM_014111194, XM_005624394, XM_014118016, XM_005621830, XM_014116675, XM_005627037, XM_005630200, XM_014114777, XM_014122497, XM_005640282, XM_005619784, XM_014111854, XM_014114774, XM_005627035, XM_005617203, XM_005639837, XM_014111183, XM_014112814, XM_014111190, XM_014110382, XM_014121721, XM_014110135, XM_547086, XM_005632038,
XM_014121715, XM_005621856, XM_014109752, XM_014109396, XM_005627039, XM_014122194, XM_005640195, XM_005637407, XM_005626812, XM_005632037, XM_014119578, XM_005640037, XM_014107182, XM_014111184, XM_005616182, XM_005627992, XM_014121367, XM_005624950, XM_014122018, XM_014110115, XM_005629350, XM_014111181, XM_014121712, XM_005640038, XM_014114536,
XM_005627095, XM_014116424, XM_014107071, XM_014111319, XM_005621834, XM_014122196, XM_014109010, XM_005621858, XM_014107367, XM_014119496, XM_014122496, XM_014116518, XM_547247, XM_005640281, XM_014121103, XM_014122493, XM_014121757, XM_005626816, XM_014118210, XM_005622797, XM_014117861, XM_014118017, XM_014110113, XM_014116019, XM_014114137,
XM_005639441, XM_005628962, XM_014113449, XM_014109681, XM_014122492, XM_014110116, XM_005621835, XM_005620781, XM_014114535, XM_014122195, XM_014111193, XM_005639439, XM_014112812, XM_005625596, XM_014122498, XM_014114124, XM_005638752, XM_005631933, XM_005626996, XM_014110119, XM_005622916, XM_014121742, XM_539446, XM_014107400, XM_005639941,
XM_014111187, XM_014109360, XM_005621403, XM_544814, XM_014109753, XM_014110380, XM_535985, XM_014109682, XM_005624392, XM_014107184, XM_014121754, XM_005624395, XM_014116018, XM_547512, XM_005617097, XM_014111185, XM_014109754, XM_014114367, XM_014109570, XM_014110797, XM_014111188, XM_014116517, XM_005626815, XM_005626811, XM_014110117,
XM_014117060, XM_003435497, XM_005640284, XM_005629035, XM_014111852, XM_014121535, XM_005616998, XM_014115400, XM_005629352, XM_014111192, XM_847779, XM_005616999, XM_014118019, XM_005632039, XM_005623083, XM_005638414, XM_005626666, XM_014114778, XM_014122102, XM_005615522, XM_005621402, XM_005627034, XM_531667, XM_014111766, XM_014107183,
XM_005638751, XM_014121733, XM_014106904, XM_537978, XM_014111189, XM_014122495, XM_005617096, XM_005641251, XM_005619829, XM_014119565, XM_014110904, XM_014121728, XM_014109683, XM_014117064, XM_005621401, XM_005623558, XM_014109750, XM_014111182, XM_537487, XM_005627014, XM_014119283, XM_005628961, XM_005616993, XM_014113922, XM_014111191,
XM_014119495, XM_014110812, XM_005621857, XM_005616180, XM_547259, XM_844605, XM_005620305, XM_014121726, XM_014110816, XM_014117062, XM_005616183, XM_005617095, XM_014109756, XM_014117671, XM_005635472, XM_843419, XM_014122494, XM_005624709, XM_014114775, XM_014115995, XM_005618446, XM_014110615, XM_005629353, XM_544843, XM_014109680,
XM_005624820, XM_005623379, XM_014116334, XM_014121703, XM_014107399, XM_005629310, XM_014109751, XM_014118018, XM_003639101, XM_014122673, XM_005639835, XM_014112250, XM_014107070, XM_005636889, XM_005620896, XM_549615, XM_014111599, XM_538509, XM_014122672, XM_005633267, XM_014117787, XM_014120343, XM_005631190, XM_005627015, XM_005632905,
XM_014115402, XM_014110114, XM_005624393, XM_532891, XM_005641194, XM_014121707, XM_005640040, XM_014108555, XM_005641349, XM_014121284, XM_014118028, XM_005626810, XM_014114386, XM_014110802, XM_005621404, XM_005623743, XM_014111186, XM_014111315, XM_005621399, XM_005621261, XM_014114776, XM_014120567, XM_005616994, XM_014109543, XM_014118027,
XM_014109679, XM_014119494, XM_014121740
